Organism: Mus musculus
Source: Alliance of Genome Resources curated wild-type expression
Aspect: anatomical structure
Further genes annotated only to more specific terms: 3008

Genes expressed here (198):
- Adam10: (TS23, RNA in situ) PMID:21267068
- Adh1: (TS22, RNA in situ) PMID:17626619
- Aimp1: (TS23, RNA in situ) PMID:11232242
- Akap6: (TS20, RT-PCR) PMID:24427155
- Akr1c6: (TS23, RNA in situ) PMID:21267068
- Alcam: (TS20, RNA in situ) PMID:10906467
- Alk: (TS22, immunohistochemistry) PMID:16458083; (TS20, immunohistochemistry) PMID:16458083; 3 more
- Alox12b: (TS24, RNA in situ) PMID:9837935
- Ankrd11: (TS22, immunohistochemistry) PMID:33996804; (TS27, immunohistochemistry) PMID:33996804
- Ankrd6: (TS20, RNA in situ) PMID:12203740; (TS23, RNA in situ) PMID:12203740
- Ano6: (TS28, RNA in situ) PMID:19059364
- Aoc3: (TS22, immunohistochemistry) PMID:18729210
- Apc2: (TS23, RNA in situ) PMID:15018807
- Arf4: (TS23, RNA in situ) PMID:21267068
- Arg1: (TS23, RNA in situ) PMID:12049781; (TS27, RNA in situ) PMID:12049781; 1 more
- Atp6v0a4: (TS24, knock-in reporter) PMID:27368196
- Atp6v1b1: (TS23, RNA in situ) PMID:21267068
- Barx2: (TS22, RNA in situ) PMID:15728386
- Bcl11a: (TS22, RNA in situ) PMID:15465497
- Bcl11b: (TS26, RNA in situ) PMID:15465497
- Bcl2 (B cell leukemia/lymphoma 2): (TS24, immunohistochemistry) PMID:8030757; (TS26, immunohistochemistry) PMID:8030757
- Birc5: (TS23, RNA in situ) PMID:9990045
- Bpifa1: (TS22, RNA in situ) PMID:11396972; (TS22, RNA in situ) PMID:10224143
- Btg2: (TS23, RNA in situ) PMID:21267068
- Calca: (TS28, immunohistochemistry) PMID:8261138
- Calm5: (TS23, RNA in situ) PMID:15922673
- Cd44: (TS23, RT-PCR) PMID:8702806
- Cdkn1a: (TS20, RNA in situ) PMID:7863329; (TS22, RNA in situ) PMID:9651526
- Ceacam1: (TS23, immunohistochemistry) PMID:8896983
- Celsr2: (TS20, RNA in situ) PMID:11850187
- Cfap100: (TS24, RNA in situ) PMID:15953540
- Cfap206: (TS25, RNA in situ) PMID:32376681; (TS28, RNA in situ) PMID:32376681
- Cfap92: (TS24, RNA in situ) PMID:15953540; (TS26, RNA in situ) PMID:15953540
- Cimap3: (TS22, RNA in situ) PMID:25080064
- Cnga2 (cyclic nucleotide gated channel alpha 2): (TS20, RT-PCR) PMID:24427155
- Cobl: (TS23, RNA in situ) PMID:21267068
- Cpxm2: (TS23, RNA in situ) PMID:21267068
- Crabp1: (TS21, RNA in situ) PMID:1333403
- Crim1: (TS21, RNA in situ) PMID:10642437
- Cryl1: (TS23, RNA in situ) PMID:21267068
- Csnk2a1: (TS20, immunohistochemistry) PMID:8184654
- Csnk2b: (TS20, immunohistochemistry) PMID:8184654
- Cst6: (TS28, immunohistochemistry) PMID:12393798; (TS28, RT-PCR) PMID:12393798
- Cux2: (TS20, RNA in situ) PMID:12971989
- Cxadr: (TS23, RNA in situ) PMID:21267068
- Cxcl11: (TS23, immunohistochemistry) PMID:29164113
- Cxcr3: (TS23, immunohistochemistry) PMID:29164113
- Dgkq: (TS22, immunohistochemistry) PMID:24079595; (TS20, immunohistochemistry) PMID:24079595
- Dixdc1: (TS25, RNA in situ) PMID:16378754
- Dkc1: (TS24, RNA in situ) PMID:10903840
- Dlg1: (TS23, knock-in reporter) PMID:11238884; (TS22, knock-in reporter) PMID:11238884
- Dll1: (TS23, knock-in reporter) PMID:10473134
- Dlx3: (TS21, RNA in situ) PMID:7893603
- Dlx5: (TS20, RT-PCR) PMID:24427155
- Dmkn: (TS23, RNA in situ) PMID:17330888
- Dmrt3: (TS20, RNA in situ) PMID:14516663; (TS22, RNA in situ) PMID:14516663
- Dnajb6: (TS23, RNA in situ) PMID:10021343; (TS23, knock-in reporter) PMID:10021343
- Dnmt1: (TS26, RNA in situ) PMID:9794235
- Dsc1: (TS21, RNA in situ) PMID:9404003; (TS23, RNA in situ) PMID:9404003
- Dsc2 (desmocollin 2): (TS21, RNA in situ) PMID:9404003; (TS23, RNA in situ) PMID:9404003; 1 more
- Dsc3: (TS20, RNA in situ) PMID:9404003; (TS21, RNA in situ) PMID:9404003; 1 more
- Dsg1a: (TS23, RNA in situ) PMID:9404003; (TS21, RNA in situ) PMID:9404003; 1 more
- Dsg2: (TS20, RNA in situ) PMID:9404003; (TS21, RNA in situ) PMID:9404003; 1 more
- Dsg3: (TS23, RNA in situ) PMID:9404003; (TS21, RNA in situ) PMID:9404003; 1 more
- E2f4: (TS26, immunohistochemistry) PMID:17383628
- Eed: (TS22, RNA in situ) PMID:19535498
- Efna3: (TS23, RNA in situ) PMID:26941654; (TS22, RNA in situ) PMID:26941654; 2 more
- Efnb1: (TS22, RNA in situ) PMID:7649373
- Emx2: (TS20, RNA in situ) PMID:1352754
- Epas1 (endothelial PAS domain protein 1): (TS23, RNA in situ) PMID:9178256
- Epha5: (TS22, RNA in situ) PMID:26941654
- Erbb3: (TS20, RNA in situ) PMID:9342050
- Ermn: (TS20, RT-PCR) PMID:24427155
- Ezh2: (TS22, RNA in situ) PMID:19535498
- Fam13c: (TS23, RNA in situ) PMID:21267068
- Fap: (TS23, RNA in situ) PMID:21267068
- Fgf8: (TS20, RNA in situ) PMID:7873403
- Fgfr2: (TS20, RNA in situ) PMID:8393815; (TS24, RNA in situ) PMID:7655084; 2 more
- Gabrb2: (TS20, RT-PCR) PMID:24427155
- Gata4: (TS21, immunohistochemistry) PMID:9722184
- Gdf11: (TS23, RNA in situ) PMID:10072786
- Gja1: (TS22, immunohistochemistry) PMID:18946008
- Gpx7: (TS23, RNA in situ) PMID:21267068
- Hdgf: (TS23, RNA in situ) PMID:21267068
- Hes1: (TS24, RNA in situ) PMID:8892234
- Hes3: (TS24, RNA in situ) PMID:9152013; (TS22, RNA in situ) PMID:9152013
- Homer2: (TS20, RT-PCR) PMID:24427155
- Hopx: (TS21, immunohistochemistry) PMID:14516659
- Hoxa2: (TS23, immunohistochemistry) PMID:10789828; (TS20, immunohistochemistry) PMID:10789828
- Hr: (TS20, RNA in situ) PMID:10536052; (TS26, RNA in situ) PMID:10536052; 1 more
- Igsf8: (TS23, RNA in situ) PMID:21267068
- Iqgap1: (TS23, RNA in situ) PMID:21267068
- Islr2: (TS20, RT-PCR) PMID:24427155
- Jarid2: (TS22, RNA in situ) PMID:20506229
- Kif3b: (TS21, RNA in situ) PMID:11331403; (TS22, RNA in situ) PMID:11331403
- Kit: (TS22, RNA in situ) PMID:1699718
- Klf15: (TS26, RNA in situ) PMID:15953540; (TS22, RNA in situ) PMID:15953540; 1 more
- Krt19: (TS23, RNA in situ) PMID:21267068
- Lef1: (TS20, immunohistochemistry) PMID:20006729
- Lgi1: (TS20, RT-PCR) PMID:24427155
- Limk1: (TS24, immunohistochemistry) PMID:21167960; (TS21, immunohistochemistry) PMID:21167960; 1 more
- Lingo2: (TS20, RT-PCR) PMID:24427155
- Lrrn1: (TS20, RT-PCR) PMID:24427155
- Ltf: (TS25, RNA in situ) PMID:10098524
- Lypd3: (TS21, immunohistochemistry) PMID:21339181; (TS24, immunohistochemistry) PMID:21339181; 5 more
- M6pr: (TS25, RNA in situ) PMID:1319896
- Macrod2: (TS22, RNA in situ) PMID:17586838
- Mc1r: (TS25, RNA in situ) PMID:29316344
- Mdm2: (TS22, RNA in situ) PMID:9651526; (TS22, immunohistochemistry) PMID:9651526
- Meis1: (TS23, RNA in situ) PMID:21267068
- Meis2: (TS21, RNA in situ) PMID:9337137
- Met: (TS26, RNA in situ) PMID:8408200
- Mir205: (TS20, RNA in situ) PMID:30578296
- Msx1: (TS20, RNA in situ) PMID:1685989
- Mtf2: (TS22, RNA in situ) PMID:17266133
- Myc: (TS24, RNA in situ) PMID:2911736
- Ncapg2: (TS23, RNA in situ) PMID:21267068
- Nfe2l2: (TS23, RNA in situ) PMID:8943040
- Nfib: (TS22, RNA in situ) PMID:9056636
- Nipal3: (TS23, RNA in situ) PMID:21267068
- Notch1: (TS21, immunohistochemistry) PMID:17685488
- Nr2c2: (TS23, RNA in situ) PMID:9694834
- Nrg1: (TS20, RNA in situ) PMID:9342050
- Nsd2: (TS21, immunohistochemistry) PMID:25677622; (TS20, immunohistochemistry) PMID:25677622; 2 more
- Nt5c3: (TS24, immunohistochemistry) PMID:11180800
- Ntf3: (TS20, knock-in reporter) PMID:12815759
- Nuak1: (TS20, knock-in reporter) PMID:16715502
- Nutf2 (nuclear transport factor 2): (TS23, RNA in situ) PMID:21267068
- Odr4: (TS23, RNA in situ) PMID:21267068
- Parp9: (TS20, RNA in situ) PMID:18069692
- Pax3: (TS20, immunohistochemistry) PMID:20006729
- Pax6: (TS23, RNA in situ) PMID:1687460
- Pax7: (TS23, RNA in situ) PMID:21267068
- Pax9: (TS27, RNA in situ) PMID:15618518
- Pcdh1: (TS26, RNA in situ) PMID:18729229
- Pcdh19: (TS20, RNA in situ) PMID:16682261; (TS23, RNA in situ) PMID:16682261
- Pcna: (TS23, immunohistochemistry) PMID:17383628
- Pdcd1lg2: (TS26, immunohistochemistry) PMID:23090063
- Pdgfc: (TS20, RNA in situ) PMID:10960785; (TS20, immunohistochemistry) PMID:11744381
- Pof1b: (TS24, RNA in situ) PMID:17123869
- Prdm1: (TS26, immunohistochemistry) PMID:12204275
- Ptpn13: (TS24, RNA in situ) PMID:8749712
- Ptprd: (TS22, RNA in situ) PMID:9784606; (TS24, RNA in situ) PMID:9784606
- Ptprf (protein tyrosine phosphatase receptor type F): (TS24, RNA in situ) PMID:9784606; (TS22, RNA in situ) PMID:9784606
- Ptprk: (TS26, RNA in situ) PMID:9510027
- Ptprs: (TS24, RNA in situ) PMID:9784606; (TS22, RNA in situ) PMID:9784606
- Ptpru: (TS26, RNA in situ) PMID:9510027
- Rara: (TS21, RNA in situ) PMID:10842077
- Rdh10: (TS24, RNA in situ) PMID:17849458; (TS22, RNA in situ) PMID:17849458; 1 more
- Reg3g: (TS21, RNA in situ) PMID:21681751; (TS27, RNA in situ) PMID:21681751; 4 more
- Rian: (TS23, RNA in situ) PMID:21855964
- Rtp1: (TS20, RT-PCR) PMID:24427155
- Runx1: (TS24, RNA in situ) PMID:14516670
- Scube3 (signal peptide, CUB domain, EGF-like 3): (TS21, RNA in situ) PMID:17258941; (TS20, RNA in situ) PMID:17258941
- Sdc1: (TS23, immunohistochemistry) PMID:2015796
- Selenbp2: (TS23, RNA in situ) PMID:21267068
- Sirt1: (TS22, immunohistochemistry) PMID:21054562
- Six1: (TS20, RNA in situ) PMID:17880938; (TS26, knock-in reporter) PMID:12834866
- Six3: (TS20, RNA in situ) PMID:8575305
- Slc25a13: (TS21, RNA in situ) PMID:10610724
- Slc6a15: (TS24, RNA in situ) PMID:15226823
- Smad2: (TS22, immunohistochemistry) PMID:12815624; (TS21, immunohistochemistry) PMID:12815624
- Smad3: (TS20, RNA in situ) PMID:11231077
- Smarcad1: (TS23, RNA in situ) PMID:1489724
- Snap25: (TS20, RT-PCR) PMID:24427155
- Sod1 (superoxide dismutase 1, soluble): (TS23, RNA in situ) PMID:17786570; (TS22, RNA in situ) PMID:17786570; 2 more
- Sod3: (TS24, RNA in situ) PMID:21156216; (TS23, RNA in situ) PMID:21156216; 3 more
- Sorcs1: (TS26, RNA in situ) PMID:18315530
- Sorl1: (TS26, RNA in situ) PMID:9510025; (TS24, RNA in situ) PMID:9510025
- Sox2: (TS22, immunohistochemistry) PMID:30133047
- Spred2: (TS21, knock-in reporter) PMID:20882678
- Spry1: (TS22, RNA in situ) PMID:11731251; (TS20, RNA in situ) PMID:11731251
- Spry2: (TS22, RNA in situ) PMID:11731251; (TS20, RNA in situ) PMID:11731251
- St8sia6: (TS20, RT-PCR) PMID:24427155
- Stam2 (signal transducing adaptor molecule (SH3 domain and ITAM motif) 2): (TS26, knock-in reporter) PMID:22143071; (TS24, knock-in reporter) PMID:22143071; 4 more
- Stk11: (TS23, RNA in situ) PMID:10381580
- Suz12: (TS22, RNA in situ) PMID:19535498; (TS22, knock-in reporter) PMID:19535498
- Tal1: (TS22, immunohistochemistry) PMID:8118024
- Tdg: (TS22, RNA in situ) PMID:9794235
- Tead3: (TS25, RNA in situ) PMID:9671946; (TS23, RNA in situ) PMID:9671946
- Tgfb3: (TS21, RNA in situ) PMID:2401212
- Tgfbr1: (TS22, immunohistochemistry) PMID:10433915
- Tgfbr2: (TS22, immunohistochemistry) PMID:10433915
- Tgif2 (TGFB-induced factor homeobox 2): (TS20, RNA in situ) PMID:15749073
- Tjp1: (TS28, immunohistochemistry) PMID:8201022
- Tle3: (TS24, RNA in situ) PMID:8892234; (TS24, RNA in situ) PMID:8989517
- Tle4: (TS24, RNA in situ) PMID:8892234
- Tmsb10: (TS20, RNA in situ) PMID:8925915
- Traf4: (TS22, RNA in situ) PMID:9507120
- Trmt112: (TS21, RNA in situ) PMID:22685353
- Trpv4: (TS27, immunohistochemistry) PMID:29124201
- Twist1: (TS23, immunohistochemistry) PMID:18697225
- Uchl1: (TS22, immunohistochemistry) PMID:14562616
- Vbp1: (TS23, RNA in situ) PMID:9931330
- Wnt4: (TS22, RNA in situ) PMID:19598129
- Zfp503: (TS23, RNA in situ) PMID:18351672
- Zfp750: (TS23, RNA in situ) PMID:21267068
- Zmynd10 (zinc finger, MYND domain containing 10): (TS26, RNA in situ) PMID:23891471

Structure: nasal cavity epithelium
Identifier: EMAPA:17605
Parent terms: is a nasal epithelium; part of nasal cavity
Child terms with annotated genes: olfactory epithelium (3081); nasal cavity respiratory epithelium (281); serous gland epithelial component (1)
